Organism: Xenopus laevis
Source: Gene Ontology annotations
Aspect: molecular function
Evidence codes: ISS sequence or structural similarity

Genes annotated directly (1):
- slc38a7.L (solute carrier family 38 member 7 L homeolog): enables, ISS

GO term: L-glutamine:sodium symporter activity
Enables the transfer of a solute or solutes from one side of a membrane to the other according to the reaction: L-glutamine(out) + Na+(out) = L-glutamine(in) + Na+(in).
Identifier: GO:0140902
Synonyms: glutamine:sodium symporter activity; sodium:glutamine symporter activity; sodium:L-glutamine symporter activity
Parent terms: is a neutral L-amino acid:sodium symporter activity; is a L-glutamine transmembrane transporter activity; is a alanine:sodium symporter activity
